# heparan sulfate N-deacetylase activity (GO:0102140)

Organism: Mus musculus
Source: miEAA, GO Annotations indirect mature

microRNAs (3):
mmu-let-7b-5p mmu-miR-340-5p mmu-miR-7b-5p
